Compound: HEMADO
Species: Homo sapiens
Database: Probes & Drugs

Targets (5):
- ADORA1 (adenosine A1 receptor): agonist; biochemical pActivity 6.48; cellular pActivity 6.49
- ADORA2A (adenosine A2a receptor): agonist; biochemical pActivity 5.92; cellular pActivity 5.91
- ADORA2B (adenosine A2b receptor): agonist; biochemical pActivity 4.52; cellular pActivity 4.0
- ADORA3 (adenosine A3 receptor): agonist; biochemical pActivity 8.96; cellular pActivity 8.96
- HTR2A (5-hydroxytryptamine receptor 2A): biochemical pActivity 5.1
